Organism: Homo sapiens
Source: Harmonizome dataset GeneRIF Biological Term Annotations
Set type: biological term
Association: gene-biological term associations from literature-supported statements describing functions of genes
Measurement: association by literature curation

Genes (15):
- MAPK14 (mitogen-activated protein kinase 14)
- BNIP3 (BCL2 interacting protein 3)
- CTNNB1 (catenin beta 1)
- CD226 (CD226 molecule)
- IL3RA (interleukin 3 receptor subunit alpha)
- CXCL12 (C-X-C motif chemokine ligand 12)
- MPL (MPL proto-oncogene, thrombopoietin receptor)
- KLRA1P (killer cell lectin like receptor A1, pseudogene)
- MMP9 (matrix metallopeptidase 9)
- HBP1 (HMG-box transcription factor 1)
- TSC1 (TSC complex subunit 1)
- CXCR4 (C-X-C motif chemokine receptor 4)
- EGFR (epidermal growth factor receptor)
- BRAF (B-Raf proto-oncogene, serine/threonine kinase)
- TERT (telomerase reverse transcriptase)

Set: cellularity
